TAL1_erythroblast_mm9_2
Mus musculus (genes given as human orthologs), Harmonizome dataset ENCODE Transcription Factor Binding Site Profiles

Set type: transcription factor binding site profile
Association: gene-transcription factor binding site profile associations by binding of transcription factor near transcription start site of gene in cell line
Measurement: transcription factor DNA-binding by ChIP-seq

Genes (382):
NDUFS5 KRTAP10-7 FAM234B CREG1 NCKIPSD NUTF2 KLF1 PAK6 WWP2 TNFRSF14 POFUT1 TNNC1 CAMSAP3 EIF3B XRCC2 RNF139 ISG15 SDE2 FRRS1 EPB42 DONSON ANKFY1 LMBR1 SLC9A1 GTF3C4
TLCD4 MTFR1 DNAJB3P ITGA4 ACP5 MPP2 SHLD1 ATG4D RAC2 SLC30A9 SLC30A10 SLC38A5 RNASEL TSPO2 SEC14L1 TMEM270 NFE2L2 SNRNP40 DNAJA4 SLC25A51 SMAD3 SRSF5 A3GALT2 COMTD1 TMEM258
GARIN5A CANX USP15 SPTY2D1 DHDH PARP1 TMEM120B ERMAP ATP6V0A1 DEPDC1B ABHD16A EHBP1L1 LBR CTSB PKHD1L1 GSK3A ABCB4 DSTN DDIT3 PKD2L2 EIF3I PPA1 HMBS CEP57 BLM
GALNT1 IFRD2 CCRL2 TMED1 DCAF11 OR51M1 ASIC4 CPOX KCTD7 NEAT1 IRGM HECTD1 SNX22 FXN NUDT19 F2 SACK1G SNX32 NXPE2 MTF1 SPTB BLVRB MRPL11 ASB6 PHETA2
COG1 SLC6A9 CDK5RAP3 TRIM56 TLNRD1 PAQR6 EIF5B MIMS2 UBE2L6 H1-1 TMC8 RABGEF1 ROGDI ARTN YBX3 RESF1 SLC25A11 ST3GAL2 LYL1 BACH1 YPEL4 ILRUN TANGO2 NTN3 UBLCP1
EPOR FEN1 MFSD2B CCDC24 ST3GAL5 UBAP1L TEAD3 TLK1 STX11 RPP25 CEP70 CKAP2L HSD17B7 AQP8 B3GNT3 TRIM23 HBB EIF4G1 DNM2 PPP1R15A ERO1A MOB2 KEL APEH BTNL2
SRD5A3 STOM SMIM1 SLC4A1 ISG20 SSX2IP AHCTF1 ATP2B4 ADCY6 SPIC C16orf54 METTL6 AGFG2 TLCD5 CDAN1 MACIR NDST2 ABCG4 RABGAP1L PIRT EMC10 RPS26 C8G TFR2 MARCHF6
MCPH1 GFAP FECH TRAPPC13 BTG2 COMT KCTD14 TMCC2 NANP INTS6L EIF2AK1 ADD1 SBNO2 SLC16A10 DAGLB PPOX SLC43A3 HECTD3 ADISSP OTUD5 MPPE1 TMC6 THAP6 MGAT4B USP14
ZRSR2P1 UBA7 SLC16A13 EAF1 SLC2A4 GCLM RNASE6 METAP2 WNK4 CDK14 ERLN UNC119 SH3YL1 RAD23A NHLRC4 GRK5 BTNL10P WIPI1 PDCD4 TMEM86B RBCK1 SEPTIN1 TMX1 SLC66A2 UROD
TPRG1L H4C14 MRPL15 HERC1 OAF GRAP2 IL40 NRAP CDC42EP4 IBTK ITGA2B PGLS BRD7 JOSD2 SLC24A1 BSG RMC1 CCNE1 ZCCHC17 NXPE4 EPB41 PMF1 DNAJB2 AACS TMEM131L
PSMF1 GPX1 G3BP1 CDT1 GGA1 C11orf91 TUBB4B ANP32B TNFAIP2 CYB5R3 PPP1R13B FHDC1 FADS3 PYCR2 BAZ2A PFKL IFNGR2 GID8 SLC22A4 PIGQ SNCA ICAM4 RNPC3 TMEM234 MKLN1
ART4 TREML2 PRDX2 MAP2K2 PPP1R37 KCNN4 MRAP SH3TC2 UBE2O SLC48A1 TTC39A AP5S1 TRIM10 CAMSAP2 LRRC39 VAMP8 FAM227B LUZP1 SLC40A1 MAP1LC3B GTPBP2 AKAP7 PRDX6 HEMGN SLFN14
ABCB6 PTDSS2 SIPA1 TCP11L2 HYAL2 KIN FBXW7 E4F1 EVI5 GLO1 CABIN1 ZBTB12 PPP3CB FN3K GYPA NFXL1 GSE1 VAMP2 RHAG RMDN3 NISCH TMEM14C RNF167 PITHD1 ACKR1
TMOD1 ACHE PELO ZC3H4 PLEKHA4 NOC3L NSMAF INPP5B DDX31 RNASE2 UBE2F LMO2 IBA57 ISCA1 GRK6 SMIM5 SOWAHA SIN3A CRLF3 C1orf52 PSME3 EFHD2 SCRT1 MST1 TRAPPC9
PLAGL2 FAM76B NPRL3 MDC1 SMAP1 MYBL2 LRRC8B TMOD3 AQP3 CTCFL ACP1 SMIM3 SPTA1 INSIG1 PARP16 RAB30 TRIM58 TMEM62 CMAS RNF123 GLRX5 RAB3IL1 FAM169A WDR55 PNPO
MYLIP ARF5 ATP5F1C SYNE3 TSPAN32 CTSE GUCD1
